Organism: Homo sapiens
Source: Enrichr library Rummagene signatures
Set type: gene sets mined from supplementary tables of open-access papers
Resource: https://rummagene.com/

Labelled up (169):
FNDC3B, CD226, SAMD9L, RFLNB, ENTPD1, N4BP2L1, IFIT2, ITM2C, IFIH1, TPK1, USP18, PARP9, HAVCR2, PARP14, GALNT10, BMP6, TMEM140, OAS2, OAS3, KLHDC7B, USP41P, OXTR, C5AR2, CHST11, CFAP70,
ZBTB32, TNFSF14, ENC1, RAPGEF2, ACSM3, IL2RB, SLC6A4, BATF3, PROSER2, LIMD1, SEPTIN11, CASP5, UST, SLC12A6, PIK3R3, ITGB7, IFIT3, BCL2, CCR6, IFI44, LCP2, FCGR2C, TACC1, HOMEZ, TNFRSF8,
RNF213, SLC2A3, HHAT, FSD1L, CD44, SPECC1, OASL, EIF2AK2, CUL1, DOCK10, VIM, SIDT1, RHOF, DHX58, RHOBTB3, GBP1, LAMP5, SEMA7A, STAT2, ZBP1, OTUB2, IRF9, TRIM69, TRAF1, GATA3,
SOCS2, CD300A, CD274, CDK6, NID1, MEI1, ICAM1, COP1, PTPRM, PRRT3, DENND4C, TNFSF4, MARCKS, SLC8A3, TPCN2, SEMA4C, CCL22, FCGR2B, PLA1A, TMPRSS3, HEY1, TNFRSF1B, TRIM21, GPR132, BCL2L14,
ISG15, SNX11, CCR7, SEPTIN8, WDR91, EBI3, WDR64, SP100, ITGA4, SLAMF7, IL12A, FGR, SAMSN1, TLR7, ANXA1, MLKL, TAP1, TLCD5, GPR183, STX11, VEGFA, GPR55, CCDC50, ATXN1, FNIP2,
FCGR2A, FRMD3, CAPN2, GBP2, MR1, RBM43, IFI44L, ATF3, CFAP54, MLLT3, CASP4, MOB3B, JAK2, SLAMF1, PIK3R5, TRPV2, VIL1, STAT1, DGKH, MCTP1, ZMYND11, CHST7, SYTL3, ANKDD1A, SRGN,
PIK3R6, GBP3, SYNPO, SELPLG, TRAF3, PDCD1LG2, TNFSF9, RDX, SLC2A14, TREM1, CREB3L2, PLSCR1, STAT3, XAF1, KLHL9, OTUD7B, AGRN, CELF2, IPCEF1

Set: PMC4274971-DataSheet8.XLS-Sheet1-Supplementary Data Sheet 8 Candidate Viral Latent Protein Targets Up-Regulated In EBV PTLD DLBCL
Study: PMC4274971
